Organism: Homo sapiens
Source: miEAA, miRWalk GO mature

microRNAs (74):
hsa-miR-192-5p hsa-miR-26b-5p hsa-miR-107 hsa-miR-193b-3p hsa-miR-141-3p hsa-miR-181a-5p hsa-miR-423-5p hsa-miR-132-3p hsa-miR-135b-5p hsa-miR-130a-3p hsa-miR-16-5p hsa-mir-106a hsa-miR-328-3p hsa-miR-199a-5p hsa-miR-296-3p hsa-miR-22-3p hsa-miR-155-5p hsa-miR-31-5p hsa-miR-519c-3p hsa-miR-744-5p hsa-miR-181b-5p hsa-miR-26a-5p hsa-miR-519a-3p hsa-miR-30a-5p hsa-miR-138-5p
hsa-miR-769-3p hsa-miR-103a-3p hsa-miR-128-3p hsa-miR-519d-3p hsa-miR-29b-3p hsa-miR-940 hsa-miR-17-5p hsa-miR-216a-5p hsa-miR-215-5p hsa-miR-449a hsa-miR-148b-3p hsa-miR-10b-5p hsa-miR-32-5p hsa-miR-494-3p hsa-miR-23b-3p hsa-miR-217-5p hsa-miR-19a-3p hsa-miR-23a-3p hsa-miR-19b-3p hsa-miR-30b-5p hsa-miR-29a-3p hsa-miR-20a-5p hsa-miR-1229-3p hsa-miR-18a-5p hsa-miR-34a-5p
hsa-let-7d hsa-miR-222-3p hsa-miR-106b-5p hsa-miR-877-3p hsa-miR-590-3p hsa-miR-335-5p hsa-mir-106b hsa-miR-137-3p hsa-miR-331-3p hsa-miR-93-5p hsa-miR-769-5p hsa-let-7c-5p hsa-miR-21-5p hsa-miR-449b-5p hsa-miR-214-3p hsa-miR-25-3p hsa-miR-145-5p hsa-miR-144-3p hsa-miR-181c-5p hsa-miR-18a-3p hsa-miR-221-3p hsa-miR-9-5p hsa-miR-124-3p hsa-let-7b-5p

microRNA set: GO0051898 negative regulation of protein kinase b signaling cascade
